Organism: Homo sapiens
Source: ChEA3 tissue library, circulatory
Content: genes co-expressed with the factor in samples of this tissue

Co-expressed genes (300):
WASHC3, NRBF2, TMCO1, IFT57, SEC61G, REXO2, BBOF1, SBDSP1, MOCS2, MCEE, DYNLT3, SPAG16, ZCWPW2, TRMO, FAM177A1, SRP19, COX20, THOC7, TIMMDC1, LACTB2, CFAP300, RPL23AP2, RMDN2, DORIP1, DCTN6,
MILR1, PEX2, RP11-366M4.11, TAX1BP1, POLR2K, KYAT3, DNAJC1, RGS10, AMZ2, NDUFS4, COX6C, CHMP2B, THUMPD3, RARS2, FAS, GLIPR1, COMMD8, ACP1, MAPK6, SLC39A6, LSM3, BBS4, FAP, RWDD1, BCAS2,
SNRNP27, SCFD1, CSTA, PTER, COMMD3, PNPLA8, DEMA1, C1D, MED7, SAMD15, IFT25, DYNC2LI1, SRP54, MAP9, ARFGAP3, RP11-20O24.4, RBM34, DNAJC25-GNG10, PPCS, GLRX, BBS7, GLT8D2, TMEM18, LL22NC03-80A10.6, CREG1,
DNAJC25, ZCRB1, CALM2, LMBRD1, DERL2, MRPS31, RDH14, ERGIC2, ATG3, C11orf58, IFT20, RSL24D1, ANAPC13, GTF2F2, PDCD5, TICAM2, RIDA, DARS1, NUCB2, LYPLAL1, EBAG9, IL6, TMEM138, RABGEF1, ANKRA2,
SDAD1P1, AZI2, ARL1, CCL2, TVP23B, ANAPC10, ABI1, LRRC49, TAF7, ATP6V1D, UBE2V2, OPN1SW, TBC1D23, OSTC, NR3C1, FAM162A, LSM1, EFCAB7, ZNF763, TATDN3, TTC8, RPL23AP7, FYRD1, TIMM10B, VAMP7,
IAH1, C8orf88, SEPTIN7, LRRC17, JKAMP, CETN3, STX8, DNAJC19, C18orf32, ZNF271P, DNAI3, ALG5, ARL14EP, NDUFAF2, GORAB, MBD4, GOLT1B, CFAP36, MNAT1, COX17, TMEM232, SAP18, RSU1, RWDD2A, NIFK,
CTB-79E8.3, TMEM167B, RAB9A, SH3BGRL, TAF13, CDC26, LNP1, COQ10B, IER3IP1, TRIQK, AC098614.2, PIGP, ZNF226, SNUPN, GTF2A2, CD58, PLGRKT, MRPL50, HIGD1A, ERCC5, HSD11B1, ISCA1, GTF2B, ERLEC1, CDC37L1,
TNFAIP6, CDKL3, RIOK2, LACC1, TIMM8AP1, ANKMY2, NSUN6, SCP2, ZNF404, AC016700.6, NFKBIZ, MRPS33, MINDY3, RP11-43F13.1, ARL3, FST, ZNF23, COMMD2, HNMT, SCOC, LIMA1, TATDN1, MAPDA, KRCC1, MIA2,
SGMS1, NPR3, UBA3, BET1, RPS3AP26, PIERCE2, GGPS1, USP16, OAT, UGGT2, ATP5MK, IFT88, URI1, PRR16, NKIRAS1, PDCD10, CGRRF1, STAMBP, HMGB1P31, MYH15, TSEN15, RPL23AP82, UBLCP1, CHCHD7, RP11-65B7.2,
SATB2, ODR4, SNX24, HDDC2, CD68, ATP5F1E, B4GALT4, DEPDC7, RLIG1, ATP5PD, GPHRB, UGP2, DSTN, ZCCHC9, KLHL27, CCL7, LCA5L, ZNG1B, RAB18, C9orf85, ZCCHC17, ZNF596, CETN2, TSTD2, EIF2S2,
ZMAT4, MSANTD4, SLU7, SPRYD7, CLDN12, MRPS22, TREML2, DPP4, TEFM, RPLP1P6, UFM1, PMPCB, GOLGA5, RP11-397J20.1, SKP1, LARP7, AGA, UMAD1, COMMD6, FRG1HP, ATP5MJ, EMC4, GTF2H5, LZTFL1, ARV1,
SMIM10L1, STAM, BTF3L4, ACTR6, RNASE4, RPL34, NIT2, PIH1D2, MPPE1, TGDS, DEPTOR, PPIL3, POMP, KGD4, DYNLT1, CCNDBP1, IFTAP, SELENOS, MR1, CWC15, BLZF1, TNFAIP3, PPIL4, LRRC15, DIPK1A

Transcription factor: FAM200B (zinc finger BED-type containing 11)
